Transcription factor: HOXA9 (homeobox A9)
Species: Homo sapiens
Database: ChEA3 tissue library, urinary
Content: genes co-expressed with the factor in samples of this tissue

Co-expressed genes (300):
HOXA10 HOXA3 ZNF608 HOXA7 MYL6B HOXA4 HOXA6 GPR162 MSH5-SAPCD1 POMT1 CADM1 CWC15 DNM1 ZNF232 IK PRPF31 MRPS31 ZNF22 RP11-834C11.7 HOXB7 HOXA5 THAP3 RCN1P2 AC011043.1 RPS18P9
BCL7A AGAP6 RPL13 SLC22A31 CCDC74A ZNF32 METTL17 LYPD1 RP1-152L7.5 CFAP20 GPS2 AGAP4 CFAP91 UPF3B NEURL4 CDK3 ZFTA RP11-392E22.9 HOXA11 MYG1 U47924.6 PRKRIP1 CHRFAM7A ARL6IP4 SAPCD1
SMO HNRNPA1L2 TMEM18 POLR1H TMEM98 ATXN7L3B MDP1 C6orf118 HOXC9 CIBAR1 NOL12 LAPTM4B CH17-5A7.1 RP11-89K11.1 MED4 KLHL14 RBFA HOXC10 KCNE5 ASXL3 ZCCHC18 ZBED3 AGAP9 PRTG RP11-795F19.5
RPL13P12 SRA1 RRP7BP AGAP14P WT1 SALL1 NPIPP1 P3H3 P3H4 MRPS9 PRKRA ARGLU1 FKBP10 CCDC28B PAIP2 STMN1 PIGBOS1 MRPS2 C16orf46 SULT1A3 AC009120.3 MAP9 RPS4XP16 SPNS1 ZNF629
ZNF205 HNRNPDL OR7E126P PNN COL9A1 RP11-159D12.5 MBL1P DNAAF4 SEPTIN6 LBX2 ATE1OSP SMIM10L1 LRCOL1 SIX5 HOXD4 RP11-96L14.8 CBY1 TUBA8 EIF4ENIF1 MAMSTR RBP1 ANKRD36BP1 NBDY UBE2L3 NBPF8
EEF1D BRD3OS NPIPB15 FOXC2 CBX8 FIGNL2 SOX12 RPL23AP49 ARL2BP CYP4F25P MRPL36 LRRIQ1 SMIM10 PPIEL HOXD3 NCAM1 GFER BBOF1 EMC9 GRAMD1A DDAH2 EHMT2 RBM4B ACBD6 DCP1A
RBFOX1 MRPL46 RTN4RL2 HMGB1 RFPL3S DRICH1 LIAT1 RNF166 TERF2IP WHR1 HOMER2 NPPA RP11-392E22.5 HOXB6 NRN1L PNOC HOXD10 MAGED4B CCDC175 OVCA2 HOXB2 AGAP7P RPL23AP65 IGF2BP2 TEX21P
ZC3HC1 ULK4P3 FGF17 RP11-12A20.13 RP11-542C16.2 MNAT1 HOXB9 CCDC74B RP11-213G2.1 AK1 GFOD3P MBLAC1 TMEM178A AARSD1 AMPD2 ARMH4 RPS3AP34 RP11-643G16.4 DUXAP4 TRABD2B RAB34 HOXC5 EEF1DP2 ZDHHC4 RP11-551L14.8
THBS3 ABHD16A FAM187A GLUD1P2 KIF27 ULK4P1 DEF8 AASDHPPT RPS10P2 SMPDL3B RP11-475I24.9 RP11-301M17.1 MAPK8IP1 C20orf96 CCDC180 ZCCHC17 TRIM26BP CDIPTOSP SMIM26 TRPM5 RAB40AL IQUB COQ10A CCNQ E2F4
HOXB5 FAM161B ODF2 PDPR SLC38A3 AC018804.6 ZBTB46 EYA1 AC138028.1 GRIN2A MDK RP11-291L22.9 PRR13P2 HAUS5 MRPS31P4 RFPL1 ANKRD62P1 CTD-2666L21.1 DNAJC9 RP11-104G3.2 CES5AP1 SMIM10L2B RP11-262H14.11 HNRNPA1L3 XXBAC-BPG32J3.20
RP11-214K3.25 PCBP2 RP11-574K11.31 RP11-464D20.2 RPL7P60 LRP4 GUSB TRIL ZNF883 NSUN5P2 SYNJ2BP-COX16 SLC2A4 RP11-157L3.10 SRP54-AS1 NR2F1 BCRP3 RP11-134G8.6 DGKK RP11-204M4.2 RP11-346J10.2 DACH1 HOXB4 CENPBD2P HMGN2P36 TEX14BP
ZNF404 OR6E1P LRRC75A VMA12 RP11-756A22.7 RP3-511B24.5 CR848007.2 RP11-727A23.1 HMGB1P35 RTF1 AC055876.1 RP11-193F5.4 RNASE3 CTB-161M19.2 PGBD4P3 PABPC5 CCL27 AKAP8L RPL13AP7 PIANP LMO7DN TTF1 RPS10P28 RP11-157L3.6 AMD1P1
